Phenotype: thyroxine 5'-deiodinase activity
Species: Danio rerio
Database: ZFIN single-gene phenotypes, by affected structure or process
Description: Catalysis of the reaction: 3,3',5-triiodo-L-thyronine + iodide + acceptor + H+ = L-thyroxine + acceptor-H2.
Identifier: GO:0004800
Synonyms: outer ring-deiodinating pathway; thyroxine 5' deiodinase activity
Parent terms: is a oxidoreductase activity, acting on X-H and Y-H to form an X-Y bond
Aspect: molecular function

Genes whose perturbation gives this phenotype (1):
- dio2 (iodothyronine deiodinase 2): (disrupted) dio2<lv1/lv1> ZDB-PUB-160902-11; (disrupted) dio2<lv2/lv2> ZDB-PUB-160902-11; (decreased process quality) dio2<lv2/lv2> ZDB-PUB-160902-11; 1 more
